# PMC6276789-NIHMS1510876-supplement-2.xlsx-Up In Cdh1 Ko V Other Pik3Ca-Up In Cd1- - Pik3Ca Tumors Compared To Pik3Ca Tumors With Intact Cdh1

Organism: Homo sapiens
Source: Enrichr library Rummagene signatures
Set type: gene sets mined from supplementary tables of open-access papers
Resource: https://rummagene.com/

Labelled up (1840):
AAMP, ABCA2, ABCA9, ABCD1, ABCD2, ABCG1, ABHD12, ABHD16A, ABHD8, ABI3, ABI3BP, ABL1, ACAD9, ACAN, ACAP3, ACBD3, ACKR3, ACOX3, ACP2, ACTN1, ACTR10, ACTR1A, ACTR1B, ACTR3, ACVR1,
ACVR1C, ADAM12, ADAM15, ADAM17, ADAM22, ADAM9, ADAMTS10, ADAMTS12, ADAMTS16, ADAMTS2, ADAMTSL2, ADAMTSL4, ADAMTSL5, ADAP2, ADCY2, ADCY3, ADCY7, ADCYAP1R1, ADD1, ADD3, ADGRA1, ADGRE1, ADGRG2, ADPRH, AEBP1,
AFF3, AGGF1, AHI1, AICDA, AIF1, AIP, AKNA, AKT3, ALDH18A1, ALG2, ALOX15, ALS2, ALX3, AMPD3, AMZ1, ANAPC2, ANG, ANGPT1, ANGPT4, ANGPTL2, ANKIB1, ANKRD13A, ANKRD40, ANO8, ANP32A,
ANP32CP, ANTXR1, ANXA1, ANXA2, ANXA2P2, ANXA5, ANXA8, ANXA8L1, AOAH, AP1B1, AP1S2, AP3D1, AP3S2, APBA1, APBB1, APLP2, APOBR, ARF4, ARF5, ARF6, ARFGAP1, ARFGAP2, ARFIP1, ARHGAP15, ARHGAP18,
ARHGAP22, ARHGAP27, ARHGAP29, ARHGAP45, ARHGDIB, ARHGEF1, ARHGEF10, ARHGEF11, ARHGEF2, ARHGEF3, ARID5A, ARL1, ARL11, ARL2, ARL4D, ARL6IP5, ARPC1B, ARRB2, ARSA, ARSB, ARSI, ARSK, ARTN, ASAH1, ASAP3,
ASPN, ATF5, ATF6, ATF6B, ATG5, ATG9A, ATP10A, ATP2B3, ATP6AP1, ATP6AP2, ATP8B2, ATP9A, AUP1, AXL, B3GALNT1, B3GNT3, B3GNT8, B4GALT5, B4GALT7, BACE1, BACH1, BAG3, BANK1, BAP1, BATF,
BATF3, BAZ1B, BBS1, BBX, BCL2L1, BCO2, BEST1, BFAR, BGN, BHLHE40, BICC1, BIN3, BIRC8, BLOC1S4, BLOC1S5, BLTP3A, BLTP3B, BMAL1, BMP1, BMP15, BMP2, BNC2, BNIP2, BOC, BPGM,
BRAP, BRMS1, BRMS1L, BSCL2, BSG, BTK, BTRC, C1QA, C1QB, C1QC, C1QL1, C1QTNF1, C1QTNF2, C1QTNF3, C1QTNF7, C1R, C1RL, C2, C3AR1, C5AR1, CACNA1G, CALCOCO1, CALCRL, CALR, CALU,
CAMK1, CAMK2N1, CAMKK1, CAMTA2, CANT1, CANX, CAPN1, CAPN2, CAPNS1, CARHSP1, CARM1, CASK, CASP3, CASP8, CASP9, CAST, CBFA2T3, CCDC102A, CCDC126, CCDC3, CCDC80, CCDC82, CCDC91, CCL1, CCL11,
CCL13, CCL2, CCL5, CCL7, CCL8, CCN1, CCN2, CCN5, CCNC, CCNH, CCPG1, CCR1, CCR2, CCR5, CCR7, CD2, CD200R1, CD200R1L, CD22, CD226, CD247, CD248, CD276, CD300E, CD302,
CD34, CD37, CD3D, CD3G, CD4, CD40, CD48, CD5, CD52, CD53, CD5L, CD6, CD63, CD69, CD79B, CD80, CD81, CD83, CD86, CD8A, CD8B, CD8B2, CD96, CD99, CDC37,
CDC42BPA, CDC42BPB, CDC42EP5, CDC50A, CDH11, CDH6, CDIPT, CDK20, CDK5R2, CDK5RAP3, CDK6, CDON, CDYL2, CEBPA, CENPB, CEP120, CEP250, CEP97, CEPT1, CERS2, CFD, CFP, CGGBP1, CHAD, CHID1,
CHIT1, CHMP6, CHPF, CHRDL1, CHRNB1, CHST12, CHST14, CHST3, CHST7, CIC, CILP, CILP2, CITED4, CKAP4, CLCF1, CLCN7, CLDND1, CLEC12B, CLEC3B, CLEC5A, CLEC9A, CLIC1, CLIC4, CLINT1, CLIP1,
CLK2, CLN8, CLP1, CLSTN2, CNDP2, CNNM3, CNNM4, CNOT12, CNOT8, CNPY2, CNPY3, CNPY4, CNR2, CNTN2, COG2, COG5, COL10A1, COL12A1, COL14A1, COL15A1, COL1A1, COL1A2, COL2A1, COL3A1, COL5A1,
COL5A2, COL5A3, COL6A1, COL6A2, COL6A3, COL8A1, COL8A2, COLEC12, COLGALT1, COMP, COPA, COPB1, COPS7A, COPZ2, CORO1A, CP, CPEB1, CPNE1, CPNE2, CPQ, CPSF2, CPT1A, CPXM1, CPXM2, CRABP1,
CRB1, CREB3, CREB3L1, CREB3L2, CRELD1, CREM, CRIP1, CRLF1, CRLF2, CRLF3, CRTAC1, CRTAP, CSF1R, CSGALNACT1, CSGALNACT2, CSK, CSNK1G2, CSRP2, CST3, CST7, CTBS, CTDP1, CTHRC1, CTNND1, CTSA,
CTSB, CTSC, CTSD, CTSF, CTSH, CTSK, CTSS, CTSW, CTSZ, CTTN, CX3CL1, CXCL13, CXCL14, CXCL16, CXCL9, CXCR3, CXCR5, CXCR6, CXXC1, CYB561, CYB5R3, CYBA, CYBB, CYFIP1, CYGB,
CYP20A1, CYP26A1, CYP2R1, CYP7B1, CYSLTR1, CYTH1, CYTH3, CYTH4, DAG1, DAGLB, DAPK3, DAZAP2, DBNDD2, DBNL, DCAKD, DCN, DCTN2, DDAH1, DDB1, DDX41, DECR1, DENND1C, DENND4A, DENND4B, DGCR2,
DHRS7, DHX38, DIO2, DIO3, DKK3, DLG4, DLG5, DMRT2, DNAJB11, DNAJC14, DNM1, DNMBP, DNTT, DOCK10, DOCK2, DOK1, DOK3, DPP7, DPT, DPY19L1, DPYSL2, DRC8, DRD1, DSE, DSEL,
DTNBP1, DUSP2, DVL1, DVL1P1, DYNC1I2, DYNC1LI1, EBAG9, EBI3, EBP, ECE2, ECM1, ECM2, EDEM2, EDIL3, EFEMP2, EFHD2, EFNA2, EFNA5, EFTUD2, EGFR, EGLN1, EIF4G1, EIF5A2, EIPR1, ELAC1,
ELF4, ELK3, ELMO2, ELN, ELOA, EMC3, EMILIN1, EMP1, EMP2, EMP3, ENC1, ENDOD1, ENOPH1, ENOX1, ENPP1, ENPP2, ENSA, EOMES, EPDR1, EPHB2, EPHB4, EPHB6, EPN1, EPSTI1, EPYC,
ERAP1, ERBB2, ERCC2, ERCC4, ERF, ERG, ERGIC3, ERLIN2, ERMP1, ESYT1, ETS1, ETS2, EVI2A, EVI2B, EXT1, EXT2, EXTL2, F2R, F2RL1, FAIM, FAP, FAS, FBLN2, FBLN7, FBN1,
FBXO25, FBXO45, FCER1A, FCER1G, FCGR1A, FCGR1BP, FCGR2A, FCGR2B, FCGR2C, FCGRT, FCRL1, FCRL2, FCRLA, FEZ2, FFAR2, FGD5, FGF10, FGF16, FGF18, FGF2, FGF21, FGF9, FGFR1, FGL2, FGR,
FICD, FKBP10, FKBP14, FKBP1A, FKBP1B, FKBP1C, FKBP7, FKBP9, FKRP, FKTN, FLI1, FLOT1, FLT3, FMNL1, FMNL3, FN1, FNDC1, FNDC3A, FNDC3B, FNDC4, FOXC1, FOXD1, FOXI2, FOXJ2, FOXP3,
FOXP4, FOXQ1, FPGT, FRK, FRS2, FSCN1, FSTL1, FUNDC1, FUNDC2, FUT4, FUT7, FUT8, FXR2, FXYD5, FXYD6, FXYD6P3, FZD1, FZD2, FZD5, FZD6, FZD8, GABARAPL1, GABARAPL3, GABPB2, GABRB3,
GADD45B, GAL3ST4, GALC, GALNS, GALNT1, GALNT10, GALNT2, GALNT4, GALR2, GANAB, GANC, GAS2L1, GAS7, GATC, GATM, GCC1, GCSAM, GDF10, GDF3, GDF9, GFRA1, GFRA2, GGCX, GHDC, GIGYF1,
GIMAP1, GIMAP4, GIMAP7, GIT2, GJA1, GLB1, GLG1, GLIS1, GLIS2, GLIS3, GLRB, GLTP, GM2A, GNA14, GNB1, GNB2, GNG11, GNL3L, GNPTAB, GNS, GOLGA3, GOLT1B, GORASP2, GPAA1, GPAT4,
GPATCH1, GPC1, GPER1, GPR156, GPR171, GPR27, GPR34, GPR35, GPR50, GPR68, GPR82, GPR84, GPRC5A, GPS2, GREM2, GRIN2D, GRK2, GRK5, GRK6, GRN, GSG1L, GSK3A, GSTM4, GTPBP1, GTPBP2,
GTPBP6, GULP1, GZMK, H6PD, HACD3, HAVCR2, HCK, HCLS1, HDAC9, HES7, HEXA, HEXB, HEYL, HFE, HGS, HGSNAT, HHAT, HHEX, HIC1, HIVEP2, HLX, HOMER2, HOXC9, HOXD3, HPS1,
HPSE, HS1BP3, HSD11B1, HSD3B7, HSDL1, HSF2, HSP90B1, HSP90B2P, HSPA2, HTATIP2, HTATSF1, HTR2B, HTR7, HTRA3, HVCN1, IBSP, ICMT, IDH1, IDS, IDUA, IER3IP1, IFIH1, IFIT2, IFNAR1, IFNG,
IFNGR1, IFNGR2, IFT74, IGF1, IGFALS, IGFBP4, IGFBP5, IGFBP6, IGFBP7, IL10RA, IL12B, IL13RA1, IL16, IL17RA, IL1B, IL21R, IL27RA, IL2RA, IL2RB, IL2RG, IL36R, IL4R, IL6R, IL6ST, IL7R,
IMP4, IMPG2, ING3, INPP5D, IP6K3, IPO11, IRAK1, IRAK3, IRAK4, IRF1, IRF5, IRF7, IRF8, IRF9, IRX1, IRX3, ISLR, ITGA11, ITGA2B, ITGA7, ITGAM, ITGB1, ITGB2, ITGB5, ITGB7,
ITGBL1, ITK, ITM2B, ITM2C, ITSN1, IVNS1ABP, JAZF1, JCHAIN, JUNB, KANK1, KANK2, KAT6A, KATNAL1, KBTBD11, KCNA3, KCNA6, KCNAB1, KCNE4, KCNIP1, KCNK16, KCNS1, KCTD10, KCTD20, KDELR1, KDELR2,
KDELR3, KDM4A, KIF13A, KIF16B, KIF26B, KIF3B, KIFC3, KIRREL1, KLF2, KLHDC8A, KLHL1, KLHL14, KLHL28, KLHL30, KLHL4, KLHL6, KLHL8, KLHL9, KLRC4-KLRK1, KLRD1, KLRG1, KLRK1, KMO, LAD1, LAG3,
LAIR1, LAIR2, LAMB3, LAMP1, LAMP2, LAPTM5, LARGE1, LARP1, LARP6, LAT2, LATS2, LAX1, LAYN, LCK, LCP2, LDLRAP1, LEMD2, LENG9, LEPROT, LEPROTL1, LETM1, LFNG, LGALS1, LGALS3BP, LGALS8,
LGALS9, LGALS9B, LGALS9C, LGI4, LHFPL2, LHX8, LIMA1, LIMK1, LIMS1, LITAF, LMAN2, LMCD1, LONP2, LOX, LOXL1, LOXL3, LOXL4, LPAR1, LPCAT2, LPXN, LRCH3, LRFN3, LRIG1, LRIG3, LRP10,
LRP11, LRPAP1, LRRC14, LRRC17, LRRC25, LRRC9, LRRFIP1, LRRK1, LRRN2, LTB, LTBP2, LTBP3, LUM, LXN, LY6E, LY86, LY9, LYL1, LYNX1, LYNX1-SLURP2, LYSMD3, MAEA, MAFB, MAFF, MAGEE1,
MAGEH1, MAN1C1, MAN2A1, MAN2B1, MAN2B2, MAN2C1, MANEA, MAP2K5, MAP3K10, MAP3K14, MAP3K3, MAP4K1, MAPK3, MAPKAP1, MAPKAPK2, MARK1, MARVELD2, MATN3, MATN4, MBD2, MBD3, MBTPS1, MC5R, MCFD2, MCOLN2,
MCTP1, MCUB, MDFI, MDFIC, MEF2D, MEFV, MEGF10, MEGF6, MEN1, MEOX1, MEPCE, MESD, METTL3, MEX3B, MFAP3, MFAP4, MFAP5, MFGE8, MFSD1, MFSD11, MGAT1, MGAT2, MGAT4B, MGP, MICAL1,
MICAL2, MICOS10-NBL1, MIER2, MINK1, MIS12, MKNK1, MLLT1, MME, MMP11, MMP13, MMP19, MMP2, MMP25, MMP3, MMRN1, MOB1A, MOB3A, MOB3B, MOGS, MON1B, MOXD1, MPEG1, MPPE1, MRC1, MRC2,
MRGPRE, MRM1, MRM2, MS4A1, MS4A7, MSC, MSN, MSRB3, MTAP, MTCH1, MTHFR, MTMR14, MUSK, MVP, MX1, MX2, MXRA7, MXRA8, MYD88, MYF5, MYLIP, MYO1F, MYO1G, MYO9B, MYOF,
NAAA, NACC2, NAGK, NAGLU, NAGPA, NAPSA, NBL1, NCF1, NCF1B, NCF1C, NCKAP1L, NCLN, NCOR2, NCSTN, NDEL1, NDRG3, NECAP2, NECTIN4, NEDD9, NELFE, NEURL3, NF2, NFAM1, NFATC1, NFE2L1,
NFIC, NFIX, NFKB2, NFYC, NGLY1, NHLH1, NIPA1, NKD2, NKG7, NLRC4, NLRX1, NNMT, NOSTRIN, NOVA1, NOX4, NPAS2, NPC2, NPTN, NPY2R, NR3C1, NR4A2, NRBF2, NRBP1, NRF1, NRP1,
NRROS, NSF, NSMAF, NT5E, NTN4, NTS, NUAK1, NUCB1, NUMB, NUMBL, NUP188, NUP98, NUPR1, OAF, OAS3, OASL, OGN, OLFM1, OLFML1, OLFML2B, OLFML3, OMA1, OMD, OOSP1, ORMDL3,
OS9, OSBPL3, OSBPL9, OSM, OSMR, OSTF1, OVCH2, OXR1, P2RX4, P2RY10, P2RY12, P2RY14, P3H1, P3H3, P4HB, PACS1, PALM, PAM, PANX1, PAPSS2, PARP11, PARP2, PARP8, PARVA, PAX1,
PBX2, PCCB, PCDH19, PCDHB14, PCDHGA7, PCDHGA9, PCOLCE, PCOLCE2, PCTP, PCYT1A, PCYT1B, PDCD1, PDCD11, PDCD6IP, PDE10A, PDE11A, PDE4D, PDE7B, PDGFB, PDGFD, PDGFRA, PDGFRB, PDGFRL, PDIA4, PDIA5,
PDLIM2, PDPN, PHACTR2, PHTF1, PI16, PIAS3, PIAS4, PIGB, PIGK, PIGZ, PIK3AP1, PIK3CA, PIK3CD, PIK3R5, PIP4K2A, PIP4K2C, PIP4P1, PIP5K1C, PITPNA, PITPNB, PKD2, PKDREJ, PKIG, PKN1, PKNOX1,
PLA1A, PLA2G15, PLA2G4A, PLA2G5, PLA2G7, PLAAT1, PLAT, PLAU, PLCB1, PLCB2, PLCD1, PLCE1, PLD1, PLD3, PLD4, PLEKHA2, PLEKHA3, PLEKHF2, PLEKHO1, PLEKHO2, PLOD1, PLOD2, PLOD3, PLPP4, PLS3,
PLSCR3, PLVAP, PLXDC2, PLXNB2, PLXNC1, PLXND1, PMAIP1, PML, PNKP, POC1B, POC1B-GALNT4, PODN, POFUT1, POFUT2, POFUT3, POFUT4, POGLUT2, POGLUT3, POLD2, POLR3D, POM121, POM121B, POM121C, POMT2, POP4,
POSTN, POU2F2, PPFIA4, PPIC, PPP1R21, PPP1R3C, PPP1R9B, PPP2R1A, PPP2R5B, PPP3CC, PPP4C, PPP4R1, PPT2, PPTC7, PREP, PRG4, PRKACB, PRKAG1, PRKAR2A, PRKCD, PRKCH, PROKR2, PROS1, PRR13, PRR15,
PRR16, PRRC2A, PRRX2, PRTG, PSAP, PSD4, PSMC3, PSMD1, PSTPIP1, PTBP1, PTDSS2, PTGER3, PTGER4, PTGFRN, PTGIS, PTGS2, PTH1R, PTH2, PTK2B, PTPA, PTPDC1, PTPN11, PTPN6, PTPRA, PTPRC,
PTPRM, PTPRO, PTPRS, PTPRU, PTTG1IP, PXDN, PXYLP1, PYCR1, PYGB, PYGO2, QKI, QPCT, QPCTL, QSOX2, R3HDM2, RAB11B, RAB21, RAB23, RAB29, RAB2B, RAB31, RAB32, RAB35, RAB3D, RAB3IL1,
RAB40C, RAB43, RAB4B, RAB5C, RAB8A, RABGAP1L, RAC2, RAD23A, RALB, RALGDS, RAPGEF1, RAPSN, RARA, RARG, RASA3, RASGRP4, RASL11A, RASSF2, RBMS1, RBPJ, RBSN, RCAN1, RCAN2, RECK, RECQL5,
REEP5, REG3G, RELA, RELB, REXO2, RFTN1, RFTN2, RGL1, RGMA, RGS10, RGS13, RGS14, RGS18, RGS3, RGS4, RHBDF1, RHOB, RHOBTB2, RHOBTB3, RHOC, RHOG, RHOH, RHOJ, RHOQ, RIGI,
RIN3, RIPK1, RIPK2, RLN3, RNASE10, RNASE4, RNASE6, RNF121, RNF13, RNF166, RNF19B, RNF215, RNF25, RNF41, RNF5, RNF8, RNH1, ROR1, ROR2, RORA, RP1L1, RPGRIP1L, RPL39L, RPN2, RPS6KA4,
RPUSD1, RRAD, RRAGC, RRP1, RSAD1, RTN4R, RTP1, RUFY1, RUNX1, RUNX3, RUSC1, RXRB, S100A16, S1PR1, S1PR3, S1PR4, SACM1L, SAMD4A, SAMD9L, SAMSN1, SAR1A, SARAF, SART1, SASH3, SCAMP2,
SCAMP4, SCARA3, SCARB2, SCARF2, SCMH1, SCML4, SCN1B, SCN5A, SCPEP1, SCRG1, SCRN2, SCX, SDC2, SDC3, SDCCAG8, SDF4, SDK1, SEC13, SEC23A, SEC23IP, SEC24D, SEC31A, SEC61A1, SELE, SELENON,
SELENOP, SELENOW, SELL, SELP, SELPLG, SEMA4C, SEMA4D, SEMA5A, SEMA7A, SERF1A, SERF1B, SERINC1, SERINC5, SERPINE2, SERPINF1, SERPING1, SERTAD4, SFRP2, SFRP4, SGCE, SGPL1, SGSH, SH2B2, SH3BGRL3, SH3BP2,
SH3GL1, SH3GLB1, SH3PXD2B, SH3RF3, SH3TC1, SHC1, SHC2, SHISA5, SHOX2, SHROOM3, SIAE, SIPA1, SIRPA, SKAP1, SKI, SKIC2, SLA, SLAMF6, SLAMF7, SLAMF9, SLC11A1, SLC12A4, SLC12A9, SLC13A3, SLC15A3,
SLC1A4, SLC23A2, SLC24A3, SLC25A24, SLC25A37, SLC26A7, SLC27A4, SLC29A3, SLC2A10, SLC2A13, SLC30A4, SLC30A7, SLC33A1, SLC35A2, SLC35A5, SLC35C1, SLC35E1, SLC38A10, SLC39A1, SLC39A11, SLC39A13, SLC39A14, SLC39A3, SLC39A7, SLC41A1,
SLC41A3, SLC49A3, SLC4A2, SLC6A2, SLC6A7, SLC7A8, SLC9A1, SLC9A7, SLC9A9, SLFN5, SLIT3, SLPI, SLU7, SMAD3, SMAD6, SMC1A, SMO, SMOC1, SMOC2, SMPD1, SMURF1, SMYD3, SNAI1, SNED1, SNRPB,
SNX18, SNX2, SNX20, SNX30, SNX8, SOCS1, SOCS3, SOCS5, SOD3, SORBS3, SP100, SP2, SP4, SPACA1, SPATS2, SPECC1L, SPI1, SPN, SPNS2, SPON1, SPRED1, SPRYD3, SPSB1, SPSB3, SPTLC1,
SRGAP2, SRPX, SRPX2, SRRT, SSH1, SSH2, SSR2, ST14, ST3GAL2, ST3GAL3, ST6GALNAC4, ST6GALNAC6, ST7, ST8SIA4, STAB1, STAC, STARD3NL, STAT4, STAT6, STIM2, STING1, STK10, STK32C, STK4, STK40,
STN1, STON1, STON1-GTF2A1L, STRN4, STX11, STX2, STX4, STX5, STX6, SUCNR1, SULF1, SUMF1, SURF4, SUSD3, SVEP1, SWAP70, SYDE1, SYK, SYNGR2, SYNJ2, SYT15, SYT15B, SYT17, SYT8, SYT9,
TACC1, TACSTD2, TAF1B, TAF2, TAF5L, TAP1, TAPBP, TAPBPL, TAS1R1, TASP1, TBC1D10A, TBC1D12, TBC1D20, TBC1D2B, TBL1XR1, TBL3, TCF4, TCP11L2, TCTN2, TCTN3, TDRD7, TEC, TESK1, TEX261, TFEB,
TFPI, TFPI2, TFPT, TGFB1, TGFB3, TGFBI, TGFBR2, TGIF1, THAP12, THBD, THBS2, THBS3, THBS4, THOC5, THY1, TIAM2, TICAM2, TIMP1, TIMP2, TIPE2, TIPE3, TLL1, TLN1, TLN2, TLR1,
TLR2, TLR5, TLR7, TLR8, TM4SF1, TM9SF1, TM9SF4, TMBIM1, TMED1, TMED10, TMED4, TMED9, TMEFF2, TMEM100, TMEM106A, TMEM106C, TMEM109, TMEM119, TMEM127, TMEM129, TMEM132C, TMEM143, TMEM160, TMEM174, TMEM175,
TMEM184B, TMEM190, TMEM204, TMEM237, TMEM43, TMEM50A, TMEM50B, TMEM59, TMEM71, TMUB1, TMUB2, TMX1, TMX3, TNFAIP1, TNFAIP3, TNFRSF11B, TNFRSF12A, TNFRSF13B, TNFRSF17, TNFRSF1A, TNFSF12, TNFSF12-TNFSF13, TNFSF13B, TNFSF14, TNFSF4,
TNFSF8, TNN, TOLLIP, TOMM34, TOR1AIP1, TPBG, TPH1, TPR, TPRG1L, TPST2, TRAF1, TRAFD1, TRAK2, TRAT1, TREM2, TREX1, TRHDE, TRIB2, TRIM16, TRIM16L, TRIM44, TRIM47, TRIM65, TRPC4AP, TRPM6,
TRPV4, TRPV6, TSHR, TSHZ3, TSKU, TSPAN11, TSPO, TSPYL5, TTC16, TTC27, TTC7A, TTF1, TTLL5, TUBGCP2, TUG1, TUSC1, TWIST1, TWIST2, TXLNA, TXNDC12, TXNDC5, TYK2, TYROBP, TYW2, UBA1,
UBAC2, UBE2G2, UBE2J1, UBE2L6, UBE2N, UBE2NL, UBXN11, UHMK1, ULK4, UNC13D, UNC5A, UNC5CL, UNC93B1, UNK, USP12, USP27X, USP4, USP5, USP50, USPL1, UST, UVRAG, VAMP4, VAMP5, VASN,
VASP, VAV1, VDR, VEGFD, VGLL3, VPS18, VPS37C, VPS39, VPS8, VSX1, VTI1B, WAS, WDR1, WDR13, WDR37, WDR41, WDR44, WDSUB1, WIPF1, WIPI1, WNT11, WNT2, WNT2B, WNT5B, WNT7B,
WNT9A, WRAP73, WWP1, WWP2, WWTR1, XIAP, XPNPEP1, XPNPEP2, XRN1, YBX3, YIF1A, YIF1B, YIPF1, YIPF3, YIPF4, YKT6, YWHAH, ZAP70, ZBED3, ZBP1, ZBTB22, ZBTB3, ZBTB46, ZBTB48, ZBTB9,
ZC3H12D, ZCCHC14, ZDHHC15, ZDHHC7, ZDHHC8, ZEB1, ZFP36L2, ZFYVE28, ZKSCAN5, ZMYND15, ZNF219, ZNF260, ZNF319, ZNFX1, ZPBP

Study: PMC6276789
